Organism: Rattus norvegicus
Source: Gene Ontology annotations
Aspect: biological process
Evidence codes: IBA biological aspect of ancestor; IDA direct assay; IEA electronic annotation; IMP mutant phenotype; ISO sequence orthology; ISS sequence or structural similarity; TAS traceable author statement

Genes annotated directly (27):
- Prkn (parkin RBR E3 ubiquitin protein ligase): involved in, ISS; IEA; ISO
- Marchf5 (membrane associated ring-CH-type finger 5): involved in, IBA; IEA; ISO
- Rnf111 (ring finger protein 111): acts upstream of or within, ISO | involved in, ISO
- Cul3 (cullin 3): acts upstream of or within positive effect, ISO | involved in, ISS; IEA; ISO
- Ube4b (ubiquitination factor E4B): acts upstream of or within, ISO | involved in, IEA
- Dzip3 (DAZ interacting zinc finger protein 3): involved in, IEA; IBA; ISO
- Rc3h1 (ring finger and CCCH-type domains 1): involved in, IBA; IEA; ISO
- Pik3r1 (phosphoinositide-3-kinase regulatory subunit 1): acts upstream of or within positive effect, ISO
- Fbxo4 (F-box protein 4): involved in, IBA; IEA; ISO
- Ube2d3 (ubiquitin-conjugating enzyme E2D 3): involved in, ISS; ISO
- Ube3b (ubiquitin protein ligase E3B): involved in, IEA; IBA
- Ube3d (ubiquitin protein ligase E3D): involved in, IBA; ISO
- Kbtbd2 (kelch repeat and BTB domain containing 2): acts upstream of or within positive effect, ISO
- Cul5 (cullin 5): involved in, TAS PMID:12821186
- Map3k1 (mitogen-activated protein kinase kinase kinase 1): involved in, IMP PMID:12049732
- Nhlrc1 (NHL repeat containing E3 ubiquitin protein ligase 1): involved in, ISS; IBA; IEA; ISO
- Rnf180 (ring finger protein 180): acts upstream of or within, ISO | involved in, IEA
- Huwe1 (HECT, UBA and WWE domain containing E3 ubiquitin protein ligase 1): involved in, ISS; ISO
- Ube3c (ubiquitin protein ligase E3C): involved in, IEA; IBA; ISO
- Ubox5 (U-box domain containing 5): acts upstream of or within, ISO | involved in, IBA
- Rnf135 (ring finger protein 135): involved in, ISS; IEA; ISO
- Cbl (Cbl proto-oncogene): involved in, IDA PMID:17675467
- Cdkn2a (cyclin-dependent kinase inhibitor 2A): involved in, ISS; ISO
- Trip12 (thyroid hormone receptor interactor 12): involved in, ISS; IBA; ISO
- Ube2d1 (ubiquitin-conjugating enzyme E2D 1): acts upstream of or within, ISO | involved in, ISO
- Ubr5 (ubiquitin protein ligase E3 component n-recognin 5): involved in, IBA; ISO
- Cdc34 (cell division cycle 34, ubiquitin conjugating enzyme): involved in, IBA; ISO

Genes annotated directly: involved in, IBA (22):
- Ube2l6 (ubiquitin-conjugating enzyme E2L 6)
- Fbxo28 (F-box protein 28)
- Hectd1 (HECT domain E3 ubiquitin protein ligase 1)
- Ube2g1 (ubiquitin-conjugating enzyme E2G 1)
- Ube2u (ubiquitin conjugating enzyme E2 U)
- Ube2r2 (ubiquitin-conjugating enzyme E2R 2)
- Ube2b (ubiquitin-conjugating enzyme E2B)
- Ube2j2 (ubiquitin-conjugating enzyme E2, J2)
- Rnf166 (ring finger protein 166)
- Ube2t (ubiquitin-conjugating enzyme E2T)
- Rnf114 (ring finger protein 114)
- Ube2k (ubiquitin-conjugating enzyme E2K)
- Ube2s (ubiquitin-conjugating enzyme E2S)
- Toporsl (topoisomerase I binding, arginine/serine-rich like)
- Ube2q1 (ubiquitin conjugating enzyme E2 Q1)
- Ube2c (ubiquitin-conjugating enzyme E2C)
- Ube2g1l1 (ubiquitin-conjugating enzyme E2G 1 like 1)
- LOC120099227 (ubiquitin-conjugating enzyme E2 D4-like)
- Trim71 (tripartite motif containing 71)
- Trim3 (tripartite motif-containing 3)
- Ube2w (ubiquitin-conjugating enzyme E2W)
- Trim2 (tripartite motif-containing 2)

Genes annotated directly: acts upstream of or within, ISO (20):
Prpf19, Nfe2l1, Rnf170, Hdac6, Axin1, Fbxo22, Skp2, Fbxo24, Bcl2, Sash1, Asb17, Ark2c, Ppil2, Ube4a, Chfr, Mgrn1, Itch, Jade2, G2e3, Asb2

Genes annotated directly: involved in, IEA; ISO (31):
- Ambra1 (autophagy and beclin 1 regulator 1)
- Amfr (autocrine motility factor receptor)
- Bfar (bifunctional apoptosis regulator)
- Birc2 (baculoviral IAP repeat-containing 2)
- Btrc (beta-transducin repeat containing E3 ubiquitin protein ligase)
- Cul4b (cullin 4B)
- Dcaf15 (DDB1 and CUL4 associated factor 15)
- Dtl (denticleless E3 ubiquitin protein ligase adapter)
- Ercc8 (ERCC excision repair 8, CSA ubiquitin ligase complex subunit)
- Fbxl7 (F-box and leucine-rich repeat protein 7)
- Fbxw11 (F-box and WD repeat domain containing 11)
- Klhl42 (kelch-like family, member 42)
- Lrsam1 (leucine rich repeat and sterile alpha motif containing 1)
- Mkrn1 (makorin ring finger protein 1)
- Mul1 (mitochondrial E3 ubiquitin protein ligase 1)
- Pex10 (peroxisomal biogenesis factor 10)
- Rnf125 (ring finger protein 125)
- Rnf167 (ring finger protein 167)
- Rnf20 (ring finger protein 20)
- Rnf31 (ring finger protein 31)
- Rusc1 (RUN and SH3 domain containing 1)
- Shprh (SNF2 histone linker PHD RING helicase)
- Smurf1 (SMAD specific E3 ubiquitin protein ligase 1)
- Tnks2 (tankyrase 2)
- Topors (TOP1 binding arginine/serine rich protein, E3 ubiquitin ligase)
- Trim21 (tripartite motif-containing 21)
- Trim36 (tripartite motif-containing 36)
- Trim58 (tripartite motif-containing 58)
- Trim6 (tripartite motif containing 6)
- Wdr77 (WD repeat domain 77)
- Zswim2 (zinc finger, SWIM-type containing 2)

Genes annotated directly: involved in, ISO (32):
- Irf2bp1 (interferon regulatory factor 2 binding protein 1)
- Hltf (helicase-like transcription factor)
- Nqo1 (NAD(P)H quinone dehydrogenase 1)
- Arih2 (ariadne RBR E3 ubiquitin protein ligase 2)
- C1h10orf90 (similar to human chromosome 10 open reading frame 90)
- Rbck1 (RANBP2-type and C3HC4-type zinc finger containing 1)
- Rhot1 (ras homolog family member T1)
- Rnf123 (ring finger protein 123)
- Ube2d2 (ubiquitin-conjugating enzyme E2D 2)
- Taf1 (TATA-box binding protein associated factor 1)
- Ube2e1 (ubiquitin-conjugating enzyme E2E 1)
- Ube2n (ubiquitin-conjugating enzyme E2N)
- Rbx1 (ring-box 1)
- Pex12 (peroxisomal biogenesis factor 12)
- Traf3ip2 (Traf3 interacting protein 2)
- Fbxl17 (F-box and leucine-rich repeat protein 17)
- Skp1 (S-phase kinase-associated protein 1)
- Klhl3 (kelch-like family member 3)
- Marchf8 (membrane associated ring-CH-type finger 8)
- Dda1 (DET1 and DDB1 associated 1)
- Tnks (tankyrase)
- Marchf1 (membrane associated ring-CH-type finger 1)
- Ctnnb1 (catenin beta 1)
- Spop (speckle type BTB/POZ protein)
- Ddb2 (damage specific DNA binding protein 2)
- Ube2l3 (ubiquitin-conjugating enzyme E2L 3)
- Rnf183 (ring finger protein 183)
- Tmem129 (transmembrane protein 129, E3 ubiquitin ligase)
- Pramex1 (PRAME like, X-linked 1)
- Rc3h2 (ring finger and CCCH-type domains 2)
- Cbfb (core-binding factor subunit beta)
- Traf6 (TNF receptor associated factor 6)

Genes annotated directly: acts upstream of or within, ISO | involved in, IEA; ISO (5):
- Rnf41 (ring finger protein 41)
- Peli1 (pellino E3 ubiquitin protein ligase 1)
- Rnf220 (ring finger protein 220)
- Trim32 (tripartite motif-containing 32)
- Stub1 (STIP1 homology and U-box containing protein 1)

Genes annotated directly: involved in, IEA (9):
Hectd2, Mkrn2, Mkrn3, Peli2, Peli3, Rnf115, Rnf126, Rnf152, Ube3a

Further genes annotated to more specific terms (104):
Fbxo9, Cblb, Rnf187, Klhl20, Mycbp2, Dtx4, Syvn1, Ttc3, Ubr2, Ube2v2, Ifi27, Tnfaip3, Kcmf1, Znrf1, Arel1, Mid2, Ube2e3, Xiap, Nedd4l, Rnf6, Traf2, Cdc23, Zfp91, Aktip, Rnf186,
Wdr24, Hace1, Anapc4, Rnf8, Bard1, Magel2, Anapc5, Rnf7, Npb, Rnf14, Rnf185, Trim26, Rnf144a, Wsb1, Cdc26, Ubr4, Trim69, Ube2d2b, Trim25, Rnf34, Ube2g2, Ube2v1, Trim55, Rnf4, Trim31,
Anapc16, Rnf213, Anapc10, Ube2q2, Zfp598, Asb11, Trim56, Anapc15, Anapc11, Rnf146, Brca1, Spsb3, Sharpin, Cul1, Cdc27, Fbxw7, Rnf39, Rnf168, Trim27, Rnf5, Ube2v1l1, Fbxo7, Ube2e2, Asb3, Kbtbd7,
Traf7, Arrdc4, Dtx3l, Rnf25, Nedd4, Trim10, Trim8, Ube2a, Wwp2, Nt5c2, Anapc13, Ube2d4l1, Kbtbd6, Anapc2, Anapc7, Fbxo38, Trim65, Cdc16, Anapc1, Asb9, Ube2o, Trim62, Ube2h, Trim45, Pnkp,
Rnf216, Marchf6, Rffl, Trim5

GO term: protein polyubiquitination
Addition of multiple ubiquitin groups to a protein, forming a ubiquitin chain.
Identifier: GO:0000209
Synonyms: protein polyubiquitinylation; protein polyubiquitylation
Parent terms: is a protein ubiquitination
Child terms with annotated genes: protein K29-linked ubiquitination (12); protein K27-linked ubiquitination (15); protein K63-linked ubiquitination (69); protein K48-linked ubiquitination (98); protein K11-linked ubiquitination (38); protein K6-linked ubiquitination (16); protein linear polyubiquitination (3); protein branched polyubiquitination (20); protein K33-linked ubiquitination (2)
